Phenotype: increased circulating troponin level
Species: Rattus norvegicus
Database: Rat Genome Database, Mammalian Phenotype annotations
Description: increased concentration in the blood of troponin, a complex of three contractile regulatory proteins (troponin C, T and I) that control the calcium mediated interactions between actin and myosin in cardiac and skeletal muscles; in humans, elevated serum levels of cardiac-specific troponins (I and T) are highly sensitive and specific indicators of myocardial injury and used in the diagnosis of myocardial infarction
Identifier: MP:0031077
Synonyms: elevated circulating troponin level
Parent terms: is a increased circulating protein level; is a abnormal circulating troponin level

Genes whose perturbation gives this phenotype (1):
- Il36rn (interleukin 36 receptor antagonist): PMID:32048631
